glycoprotein catabolic process
Mus musculus, Gene Ontology annotations

The chemical reactions and pathways resulting in the breakdown of a glycoprotein, a protein that contains covalently bound glycose (i.e. monosaccharide) residues; the glycose occurs most commonly as oligosaccharide or fairly small polysaccharide but occasionally as monosaccharide.

Identifier: GO:0006516
Synonyms: glycoprotein breakdown; glycoprotein catabolism; glycoprotein degradation
Parent terms: is a glycoprotein metabolic process; is a protein catabolic process; is a carbohydrate derivative catabolic process
Child terms with annotated genes: proteoglycan catabolic process (22); protein deglycosylation involved in glycoprotein catabolic process (1); elastin catabolic process (3); ubiquitin-dependent glycoprotein ERAD pathway (3)
Aspect: biological process
Evidence codes: IBA biological aspect of ancestor; IDA direct assay; IEA electronic annotation; IMP mutant phenotype; ISO sequence orthology; ISS sequence or structural similarity

Genes annotated directly (15):
- Nccrp1 (non-specific cytotoxic cell receptor protein 1 homolog (zebrafish)): involved in, IBA
- Fbxo6 (F-box protein 6): acts upstream of or within, IDA PMID:15723043 | involved in, IBA; IEA
- Fbxo2 (F-box protein 2): acts upstream of or within, IDA PMID:15723043 | involved in, IDA PMID:12140560; IBA; IEA
- Neu4 (sialidase 4): involved in, IDA PMID:19506080; IDA PMID:22393058; ISS; IEA; 1 more
- Glb1 (galactosidase, beta 1): involved in, IMP PMID:31720227; IEA; ISO
- Man2b1 (mannosidase 2, alpha B1): involved in, IEA; ISO
- Fbxo44 (F-box protein 44): involved in, IBA; IEA
- Neu2 (neuraminidase 2): involved in, IEA; ISO
- Fbxo17 (F-box protein 17): involved in, IBA; IEA
- Fbxo27 (F-box protein 27): involved in, IBA; IEA
- Man2b2 (mannosidase 2, alpha B2): involved in, ISS; IEA; ISO
- Stt3b (STT3, subunit of the oligosaccharyltransferase complex, homolog B (S. cerevisiae)): involved in, ISS; ISO
- Ngly1 (N-glycanase 1): involved in, IDA PMID:15358861; IEA; IBA; ISO
- Edem3 (ER degradation enhancer, mannosidase alpha-like 3): acts upstream of or within, IDA PMID:16431915 | involved in, IEA
- Manba (mannosidase, beta A, lysosomal): acts upstream of or within, IDA PMID:3447593 | involved in, IDA PMID:16377659; IBA

Further genes annotated to more specific terms (26):
- Hyal1 (hyaluronoglucosaminidase 1)
- Gpc1 (glypican 1)
- Adamts12 (ADAM metallopeptidase with thrombospondin type 1 motif 12)
- Edem2 (ER degradation enhancer, mannosidase alpha-like 2)
- Idua (iduronidase, alpha-L)
- Galns (galactosamine (N-acetyl)-6-sulfatase)
- Hexb (hexosaminidase B)
- Hexa (hexosaminidase A)
- Arsb (arylsulfatase B)
- Gns (glucosamine (N-acetyl)-6-sulfatase)
- Btk (Bruton agammaglobulinemia tyrosine kinase)
- Sgsh (N-sulfoglucosamine sulfohydrolase (sulfamidase))
- Ids (iduronate 2-sulfatase)
- Sulf2 (sulfatase 2)
- Hgsnat (heparan-alpha-glucosaminide N-acetyltransferase)
- Adamts20 (ADAM metallopeptidase with thrombospondin type 1 motif 20)
- Mmp12 (matrix metallopeptidase 12)
- Hpse (heparanase)
- Cela1 (chymotrypsin-like elastase family, member 1)
- Naglu (alpha-N-acetylglucosaminidase (Sanfilippo disease IIIB))
- Hyal4 (hyaluronoglucosaminidase 4)
- Gusb (glucuronidase, beta)
- Man1a (mannosidase 1, alpha)
- Sulf1 (sulfatase 1)
- Ctsl (cathepsin L)
- Adamts4 (ADAM metallopeptidase with thrombospondin type 1 motif 4)
